hyporesponsiveness
Homo sapiens, Harmonizome dataset GeneRIF Biological Term Annotations

Set type: biological term
Association: gene-biological term associations from literature-supported statements describing functions of genes
Measurement: association by literature curation

Genes (18):
- ADM (adrenomedullin)
- CBLB (Cbl proto-oncogene B)
- CD247 (CD247 molecule)
- CD28 (CD28 molecule)
- CD4 (CD4 molecule)
- CTLA4 (cytotoxic T-lymphocyte associated protein 4)
- CXCR2 (C-X-C motif chemokine receptor 2)
- FASLG (Fas ligand)
- IL10 (interleukin 10)
- IL2RA (interleukin 2 receptor subunit alpha)
- IRAK3 (interleukin 1 receptor associated kinase 3)
- LY96 (lymphocyte antigen 96)
- NR3C1 (nuclear receptor subfamily 3 group C member 1)
- PRKAA1 (protein kinase AMP-activated catalytic subunit alpha 1)
- TGFB1 (transforming growth factor beta 1)
- TLR1 (toll like receptor 1)
- TLR4 (toll like receptor 4)
- VSIG4 (V-set and immunoglobulin domain containing 4)
